Disease: Familial hypocalciuric hypercalcemia type 3
Species: Homo sapiens
Database: Orphanet rare diseases and associated genes
Identifier: ORPHA:101050
Parent terms: is a Familial hypocalciuric hypercalcemia

Associated genes (1):
- AP2S1 (adaptor related protein complex 2 subunit sigma 1): disease-causing germline mutation(s), PMID:23222959
